# hereditary spastic paraplegia 35

Organism: Homo sapiens
Source: GenCC gene-disease validity submissions

Genes (1):
- FA2H (fatty acid 2-hydroxylase): strong (autosomal recessive, Ambry Genetics); definitive (autosomal recessive, ClinGen) PMID:19068277 PMID:20104589; strong (autosomal recessive, Labcorp Genetics (formerly Invitae)) PMID:24299421 PMID:25496456; supportive (autosomal recessive, Orphanet) PMID:20104589; 2 more

Identifier: MONDO:0012866
